microRNA set: establishment of vesicle localization (GO:0051650)
Species: Homo sapiens
Database: miEAA, GO Annotations indirect mature

microRNAs (74):
hsa-miR-6746-5p, hsa-miR-4722-5p, hsa-miR-4789-5p, hsa-miR-6500-3p, hsa-miR-1321, hsa-miR-5580-3p, hsa-miR-16-5p, hsa-miR-205-3p, hsa-miR-6771-5p, hsa-miR-6127, hsa-miR-3150b-3p, hsa-miR-3929, hsa-miR-6873-5p, hsa-miR-548s, hsa-miR-26b-5p, hsa-miR-4784, hsa-miR-4786-3p, hsa-miR-3162-5p, hsa-miR-485-5p, hsa-miR-95-5p, hsa-miR-4320, hsa-miR-15a-5p, hsa-miR-6731-5p, hsa-miR-6758-5p, hsa-miR-6884-5p,
hsa-miR-3190-5p, hsa-miR-4510, hsa-miR-606, hsa-miR-218-5p, hsa-miR-4756-5p, hsa-miR-1827, hsa-miR-6130, hsa-miR-8085, hsa-miR-4731-3p, hsa-miR-185-5p, hsa-miR-6760-5p, hsa-miR-4478, hsa-miR-4739, hsa-miR-6878-5p, hsa-miR-4306, hsa-miR-708-5p, hsa-miR-513b-5p, hsa-miR-362-3p, hsa-miR-4644, hsa-miR-4684-5p, hsa-miR-32-5p, hsa-miR-329-3p, hsa-miR-603, hsa-miR-887-3p, hsa-miR-92b-3p,
hsa-miR-3675-3p, hsa-miR-8056, hsa-miR-488-5p, hsa-miR-6133, hsa-miR-6129, hsa-miR-92a-3p, hsa-miR-665, hsa-miR-8485, hsa-miR-320a-3p, hsa-miR-6856-5p, hsa-miR-4649-3p, hsa-miR-186-5p, hsa-miR-5582-5p, hsa-miR-4789-3p, hsa-miR-7160-5p, hsa-miR-342-3p, hsa-miR-2054, hsa-miR-3941, hsa-miR-6849-3p, hsa-miR-4801, hsa-miR-3926, hsa-miR-1284, hsa-miR-10b-5p, hsa-miR-338-5p
